ZNF205
Homo sapiens, Harmonizome dataset Pathway Commons Protein-Protein Interactions

zinc finger protein 205.  (NCBI Entrez Gene Database, 7755)

Link: http://www.ncbi.nlm.nih.gov/gene/7755
Set type: interacting protein
Association: protein-protein associations from low-throughput or high-throughput protein-protein interaction data
Measurement: association by data aggregation

Genes (12):
C8orf33, CALCOCO2, CCDC85B, CDC37, HDAC6, ILK, MAPK6, MDFI, MEST, TRAF2, UBQLN4, WT1
